Organism: Mus musculus
Source: DIANA-TarBase v9

Targets supported by HITS-CLIP (3):
- Slc2a9 (solute carrier family 2 (facilitated glucose transporter), member 9)
- Emb (embigin)
- Stat4 (signal transducer and activator of transcription 4)

Targets supported by HITS-CLIP, sRNA-Seq (1):
Zfr

Targets supported by qCLASH (1):
- Hibadh (3-hydroxyisobutyrate dehydrogenase)

microRNA: mmu-miR-1191a
